Set: nephritis
Species: Homo sapiens
Database: Harmonizome dataset HPO Gene-Disease Associations
Link: http://compbio.charite.de/hpoweb/showterm?id=HP:0000123
Set type: phenotype
Association: gene-phenotype associations by mapping disease genes to disease phenotypes
Measurement: association by data aggregation

Genes (24):
C1QA, MYH9, COL4A3, C3, PLG, TREX1, C1QC, CFI, CFHR5, CASP10, COL4A5, DNASE1L3, KCTD1, ALMS1, LMX1B, XDH, COL4A4, CD151, CFH, C1QB, C1R, PGM3, C4A, PRKCD
